Organism: Schizosaccharomyces pombe
Source: Gene Ontology annotations
Aspect: biological process
Evidence codes: IEA electronic annotation; ISO sequence orthology

Genes annotated directly (2):
- air1 (TRAMP complex zinc knuckle subunit Air1): involved in, IEA
- mpp6 (nuclear exosome-associated RNA binding protein Mpp6): involved in, ISO

Further genes annotated to more specific terms (2):
- mtr4 (TRAMP complex ATP-dependent RNA helicase subunit Mtr4)
- cid14 (TRAMP complex poly(A) polymerase subunit Cid14)

GO term: polyadenylation-dependent RNA catabolic process
The chemical reactions and pathways resulting in the breakdown of an RNA molecule, initiated by the enzymatic addition of a sequence of adenylyl residues (polyadenylation) at the 3'-end of the target RNA.
Identifier: GO:0043633
Parent terms: is a RNA catabolic process; is a modification-dependent macromolecule catabolic process
Child terms with annotated genes: polyadenylation-dependent ncRNA catabolic process (3)
